Disease: Teratogenesis
Species: Homo sapiens
Database: Rat Genome Database disease ontology annotations
Description: The formation of CONGENITAL ABNORMALITIES.
Identifier: DOID:9007337
Parent terms: is a Pathologic Processes
Evidence codes: EXP inferred from experiment

Genes annotated directly (3):
- AHR (aryl hydrocarbon receptor): EXP from CTD PMID:36093370
- TREM2 (triggering receptor expressed on myeloid cells 2): EXP from CTD PMID:39288838
- SOX17 (SRY-box transcription factor 17): EXP from CTD PMID:24154490
